# hsa-miR-509-3p

Organism: Homo sapiens
Source: Harmonizome dataset TargetScan Predicted Conserved microRNA Targets
Set type: microRNA
Association: target gene-microRNA associations predicted using conserved miRNA seed sequences
Measurement: association by computational motif search

Genes (139):
- IL1A (interleukin 1 alpha)
- RAB5C (RAB5C, member RAS oncogene family)
- VEZF1 (vascular endothelial zinc finger 1)
- DDAH1 (dimethylarginine dimethylaminohydrolase 1)
- LRRTM1 (leucine rich repeat transmembrane neuronal 1)
- TTC17 (tetratricopeptide repeat domain 17)
- RNF130 (ring finger protein 130)
- TP53INP1 (tumor protein p53 inducible nuclear protein 1)
- RAC1 (Rac family small GTPase 1)
- TMC5 (transmembrane channel like 5)
- KLK7 (kallikrein related peptidase 7)
- ZMAT3 (zinc finger matrin-type 3)
- PLP1 (proteolipid protein 1)
- GOSR1 (golgi SNAP receptor complex member 1)
- CCDC148 (coiled-coil domain containing 148)
- DYNC2LI1 (dynein cytoplasmic 2 light intermediate chain 1)
- YAP1 (Yes1 associated transcriptional regulator)
- ARHGAP1 (Rho GTPase activating protein 1)
- KDF1 (keratinocyte differentiation factor 1)
- PRUNE1 (prune exopolyphosphatase 1)
- DEDD (death effector domain containing)
- ST6GAL1 (ST6 beta-galactoside alpha-2,6-sialyltransferase 1)
- OSBP (oxysterol binding protein)
- TCF7L2 (transcription factor 7 like 2)
- SNX13 (sorting nexin 13)
- KCNMA1 (potassium calcium-activated channel subfamily M alpha 1)
- KATNBL1 (katanin regulatory subunit B1 like 1)
- ZNF777 (zinc finger protein 777)
- SF3B4 (splicing factor 3b subunit 4)
- TMEM95 (transmembrane protein 95)
- MS4A3 (membrane spanning 4-domains A3)
- USP47 (ubiquitin specific peptidase 47)
- USP27X (ubiquitin specific peptidase 27 X-linked)
- POGLUT1 (protein O-glucosyltransferase 1)
- NR1D2 (nuclear receptor subfamily 1 group D member 2)
- ZFAND3 (zinc finger AN1-type containing 3)
- PBLD (phenazine biosynthesis like protein domain containing)
- MMD2 (monocyte to macrophage differentiation associated 2)
- ENPP6 (ectonucleotide pyrophosphatase/phosphodiesterase 6)
- LAMTOR3 (late endosomal/lysosomal adaptor, MAPK and MTOR activator 3)
- ANKS1A (ankyrin repeat and sterile alpha motif domain containing 1A)
- PHLPP2 (PH domain and leucine rich repeat protein phosphatase 2)
- PBX3 (PBX homeobox 3)
- LARP4 (La ribonucleoprotein 4)
- KLF6 (KLF transcription factor 6)
- MRTFB (myocardin related transcription factor B)
- SEC14L5 (SEC14 like lipid binding 5)
- ST3GAL2 (ST3 beta-galactoside alpha-2,3-sialyltransferase 2)
- MEIS1 (Meis homeobox 1)
- PPP1R9A (protein phosphatase 1 regulatory subunit 9A)
- NEO1 (neogenin 1)
- CRK (CRK proto-oncogene, adaptor protein)
- MLF1 (myeloid leukemia factor 1)
- GPC6 (glypican 6)
- BRWD3 (bromodomain and WD repeat domain containing 3)
- ATP6V1C2 (ATPase H+ transporting V1 subunit C2)
- STX1B (syntaxin 1B)
- BAZ2A (bromodomain adjacent to zinc finger domain 2A)
- BCAR1 (BCAR1 scaffold protein, Cas family member)
- PTEN (phosphatase and tensin homolog)
- NWD2 (NACHT and WD repeat domain containing 2)
- EIF4E (eukaryotic translation initiation factor 4E)
- ZNF423 (zinc finger protein 423)
- NLK (nemo like kinase)
- FLI1 (Fli-1 proto-oncogene, ETS transcription factor)
- RFX5 (regulatory factor X5)
- GRIK3 (glutamate ionotropic receptor kainate type subunit 3)
- ARID5B (AT-rich interaction domain 5B)
- MTMR3 (myotubularin related protein 3)
- XPR1 (xenotropic and polytropic retrovirus receptor 1)
- RIOX2 (ribosomal oxygenase 2)
- SH3BP4 (SH3 domain binding protein 4)
- TMEM143 (transmembrane protein 143)
- INSIG1 (insulin induced gene 1)
- EIF4G3 (eukaryotic translation initiation factor 4 gamma 3)
- ATP1B4 (ATPase Na+/K+ transporting family member beta 4)
- TET1 (tet methylcytosine dioxygenase 1)
- SUPT16H (SPT16 homolog, facilitates chromatin remodeling subunit)
- TMEM248 (transmembrane protein 248)
- RC3H1 (ring finger and CCCH-type domains 1)
- BMPR2 (bone morphogenetic protein receptor type 2)
- DENND6A (DENN domain containing 6A)
- OSBPL11 (oxysterol binding protein like 11)
- NTN5 (netrin 5)
- ST3GAL3 (ST3 beta-galactoside alpha-2,3-sialyltransferase 3)
- KAAG1 (kidney associated DCDC2 antisense RNA 1)
- DLG3 (discs large MAGUK scaffold protein 3)
- SMG6 (SMG6 nonsense mediated mRNA decay factor)
- ARID3B (AT-rich interaction domain 3B)
- SGCB (sarcoglycan beta)
- VPS36 (vacuolar protein sorting 36 homolog)
- GAS7 (growth arrest specific 7)
- GPR180 (G protein-coupled receptor 180)
- DAZ4 (deleted in azoospermia 4)
- DAZ3 (deleted in azoospermia 3)
- DAZL (deleted in azoospermia like)
- DAZ2 (deleted in azoospermia 2)
- DAZ1 (deleted in azoospermia 1)
- EXTL1 (exostosin like glycosyltransferase 1)
- PKIA (cAMP-dependent protein kinase inhibitor alpha)
- ST8SIA3 (ST8 alpha-N-acetyl-neuraminide alpha-2,8-sialyltransferase 3)
- DHDDS (dehydrodolichyl diphosphate synthase subunit)
- SLC12A6 (solute carrier family 12 member 6)
- CALU (calumenin)
- SPHK2 (sphingosine kinase 2)
- IL2RB (interleukin 2 receptor subunit beta)
- PAX6 (paired box 6)
- RXRA (retinoid X receptor alpha)
- GNAT1 (G protein subunit alpha transducin 1)
- ANK3 (ankyrin 3)
- MFAP3 (microfibril associated protein 3)
- DCP1A (decapping mRNA 1A)
- DAPK2 (death associated protein kinase 2)
- PURB (purine rich element binding protein B)
- ZNF704 (zinc finger protein 704)
- HLF (HLF transcription factor, PAR bZIP family member)
- PCDHAC1 (protocadherin alpha subfamily C, 1)
- PCDHAC2 (protocadherin alpha subfamily C, 2)
- MTF1 (metal regulatory transcription factor 1)
- PCDHA10 (protocadherin alpha 10)
- PCDHA11 (protocadherin alpha 11)
- PCDHA2 (protocadherin alpha 2)
- PCDHA12 (protocadherin alpha 12)
- PCDHA9 (protocadherin alpha 9)
- PCDHA4 (protocadherin alpha 4)
- PCDHA13 (protocadherin alpha 13)
- PCDHA3 (protocadherin alpha 3)
- PCDHA1 (protocadherin alpha 1)
- PCDHA6 (protocadherin alpha 6)
- PCDHA7 (protocadherin alpha 7)
- PCDHA5 (protocadherin alpha 5)
- PCDHA8 (protocadherin alpha 8)
- TENT4B (terminal nucleotidyltransferase 4B)
- ONECUT2 (one cut homeobox 2)
- LSAMP (limbic system associated membrane protein)
- TRIQK (triple QxxK/R motif containing)
- SCN2B (sodium voltage-gated channel beta subunit 2)
- TGFA (transforming growth factor alpha)
- NKD1 (NKD inhibitor of Wnt signaling pathway 1)

Link: http://www.targetscan.org/cgi-bin/targetscan/vert_70/targetscan.cgi?mirg=hsa-miR-509-3p
